GO term: cell junction
Species: Canis lupus familiaris
Database: Gene Ontology annotations
Description: A cellular component that forms a specialized region of connection between two or more cells, or between a cell and the extracellular matrix, or between two membrane-bound components of a cell, such as flagella.
Identifier: GO:0030054
Parent terms: is a cellular anatomical structure
Child terms with annotated genes: synapse (1080); anchoring junction (520)
Aspect: cellular component
Further genes annotated only to more specific terms: 1417
Evidence codes: IBA biological aspect of ancestor; IDA direct assay; IEA electronic annotation; ISS sequence or structural similarity

Genes annotated directly (7):
- GJA1 (gap junction protein alpha 1): located in, IEA; ISS
- DSG1 (desmoglein 1): located in, IEA; ISS
- FER (FER tyrosine kinase): colocalizes with, IEA
- CTNNB1 (catenin beta 1): located in, IEA; ISS
- YES1 (YES proto-oncogene 1, Src family tyrosine kinase): located in, IDA PMID:33730553
- CLDN1 (claudin 1): part of, IEA
- SCRIB (scribble planar cell polarity protein): located in, IDA PMID:33730553; IEA

Genes annotated directly: located in, IEA (106):
- SLC9A2 (solute carrier family 9 member A2)
- AMOT (angiomotin)
- CCDC88C (coiled-coil domain containing 88C)
- FERMT1 (FERM domain containing kindlin 1)
- DSG2 (desmoglein 2)
- CHRM4 (cholinergic receptor muscarinic 4)
- FERMT2 (FERM domain containing kindlin 2)
- PLEKHG6 (pleckstrin homology and RhoGEF domain containing G6)
- CRB3 (crumbs cell polarity complex component 3)
- PTPRR (protein tyrosine phosphatase receptor type R)
- BMPR2 (bone morphogenetic protein receptor type 2)
- CRB2 (crumbs cell polarity complex component 2)
- GJB4 (gap junction protein beta 4)
- SLC7A2 (solute carrier family 7 member 2)
- PTPRJ (protein tyrosine phosphatase receptor type J)
- CHRM1 (cholinergic receptor muscarinic 1)
- CLDN2 (claudin 2)
- NEU1 (neuraminidase 1)
- TJP2 (tight junction protein 2)
- CPNE3 (copine 3)
- SYNJ2BP (synaptojanin 2 binding protein)
- ITGB4 (integrin subunit beta 4)
- XIRP1 (xin actin binding repeat containing 1)
- DLG2 (discs large MAGUK scaffold protein 2)
- PCDH1 (protocadherin 1)
- DLG5 (discs large MAGUK scaffold protein 5)
- GJB6 (gap junction protein beta 6)
- PALS1 (protein associated with LIN7 1, MAGUK p55 family member)
- PLEKHA7 (pleckstrin homology domain containing A7)
- LAMA1 (laminin subunit alpha 1)
- KCNA1 (potassium voltage-gated channel subfamily A member 1)
- ERBIN (erbb2 interacting protein)
- OCLN (occludin)
- POPDC1 (popeye domain cAMP effector 1)
- PCDH7 (protocadherin 7)
- DLG1 (discs large MAGUK scaffold protein 1)
- TJP3 (tight junction protein 3)
- LSR (lipolysis stimulated lipoprotein receptor)
- CLDN7 (claudin 7)
- DSP (desmoplakin)
- TBC1D2 (TBC1 domain family member 2)
- RAP1A (RAP1A, member of RAS oncogene family)
- ABCC1 (ATP binding cassette subfamily C member 1)
- ADD1 (adducin 1)
- CXADR (CXADR Ig-like cell adhesion molecule)
- CLMP (CXADR like membrane protein)
- ATP23 (ATP23 metallopeptidase and ATP synthase assembly factor homolog)
- SLC16A10 (solute carrier family 16 member 10)
- DLG3 (discs large MAGUK scaffold protein 3)
- CDH5 (cadherin 5)
- IQGAP1 (IQ motif containing GTPase activating protein 1)
- AMOTL2 (angiomotin like 2)
- PARD6A (par-6 family cell polarity regulator alpha)
- TAX1BP3 (Tax1 binding protein 3)
- MAGI1 (membrane associated guanylate kinase, WW and PDZ domain containing 1)
- ADGRB1 (adhesion G protein-coupled receptor B1)
- HYCC2 (hyccin PI4KA lipid kinase complex subunit 2)
- APC (APC regulator of WNT signaling pathway)
- PARD3B (par-3 family cell polarity regulator beta)
- EPB41L3 (erythrocyte membrane protein band 4.1 like 3)
- PKP4 (plakophilin 4)
- MICALL1 (MICAL like 1)
- LOC483087 (disks large homolog 3-like)
- CHRM3 (cholinergic receptor muscarinic 3)
- CLCA2 (chloride channel accessory 2)
- MFAP3L (microfibril associated protein 3 like)
- STRN (striatin)
- GJB3 (gap junction protein beta 3)
- SLIT3 (slit guidance ligand 3)
- P2RX4 (purinergic receptor P2X 4)
- EGFR (epidermal growth factor receptor)
- JCAD (junctional cadherin 5 associated)
- SLC2A12 (solute carrier family 2 member 12)
- C11orf52
- CHRM5 (cholinergic receptor muscarinic 5)
- CASK (calcium/calmodulin dependent serine protein kinase)
- PTK2B (protein tyrosine kinase 2 beta)
- LRRC7 (leucine rich repeat containing 7)
- CLDN3 (claudin 3)
- CDH3 (cadherin 3)
- MYO7B (myosin VIIB)
- HMCN1 (hemicentin 1)
- LRRC1 (leucine rich repeat containing 1)
- ABCA7 (ATP binding cassette subfamily A member 7)
- CLDN9 (claudin 9)
- CHRM2 (cholinergic receptor muscarinic 2)
- BBLN (bublin coiled coil protein)
- CDH1 (cadherin 1)
- SLCO4A1 (solute carrier organic anion transporter family member 4A1)
- CGNL1 (cingulin like 1)
- PKP2 (plakophilin 2)
- XIRP2 (xin actin binding repeat containing 2)
- LPP (LIM domain containing preferred translocation partner in lipoma)
- CLDN19 (claudin 19)
- WDR1 (WD repeat domain 1)
- EPHA2 (EPH receptor A2)
- TBC1D24 (TBC1 domain family member 24)
- GID8 (GID complex subunit 8 homolog)
- EPB41L2 (erythrocyte membrane protein band 4.1 like 2)
- PATJ (PATJ crumbs cell polarity complex component)
- DSG3 (desmoglein 3)
- DLG4 (discs large MAGUK scaffold protein 4)
- TP53BP2 (tumor protein p53 binding protein 2)
- LIMK1 (LIM domain kinase 1)
- LNX1 (ligand of numb-protein X 1)
- CCDC85C (coiled-coil domain containing 85C)

Genes annotated directly: is active in, IBA (6):
- SPTA1 (spectrin alpha, erythrocytic 1)
- ACTN2 (actinin alpha 2)
- SPTBN5 (spectrin beta, non-erythrocytic 5)
- SPTB (spectrin beta, erythrocytic)
- IGSF21 (immunoglobin superfamily member 21)
- ACTN3 (actinin alpha 3)

Genes annotated directly: is active in, IBA | located in, IEA (6):
- KDF1 (keratinocyte differentiation factor 1)
- PTPN7 (protein tyrosine phosphatase non-receptor type 7)
- ARHGAP21 (Rho GTPase activating protein 21)
- PTPN5 (protein tyrosine phosphatase non-receptor type 5)
- P2RX6 (purinergic receptor P2X 6)
- LOC478678 (IQCJ-SCHIP1 readthrough transcript protein)
